GO term: translesion synthesis
Species: Xenopus tropicalis
Database: Gene Ontology annotations
Description: The replication of damaged DNA by synthesis across a lesion in the template strand; a specialized DNA polymerase or replication complex inserts a defined nucleotide across from the lesion which allows DNA synthesis to continue beyond the lesion. This process can be mutagenic depending on the damaged nucleotide and the inserted nucleotide.
Identifier: GO:0019985
Synonyms: bypass DNA synthesis
Parent terms: is a DNA damage tolerance; is a DNA synthesis involved in DNA replication
Child terms with annotated genes: error-prone translesion synthesis (6); error-free translesion synthesis (2)
Aspect: biological process
Evidence codes: IBA biological aspect of ancestor; IEA electronic annotation; ISS sequence or structural similarity

Genes annotated directly (6):
- sprtn (SprT-like N-terminal domain): acts upstream of or within, ISS
- rev3l (REV3 like, DNA directed polymerase zeta catalytic subunit): acts upstream of or within, IEA
- poli (polymerase (DNA directed) iota): involved in, IBA
- dtl (denticleless E3 ubiquitin protein ligase homolog): acts upstream of or within, ISS
- pclaf (PCNA clamp associated factor): acts upstream of or within, ISS | involved in, IBA
- vcp (valosin containing protein): acts upstream of or within, ISS

Further genes annotated to more specific terms (6):
- polk (polymerase (DNA directed) kappa)
- rev1 (REV1, DNA directed polymerase)
- primpol (primase and DNA directed polymerase)
- pole2 (polymerase (DNA directed), epsilon 2, accessory subunit)
- poldip2 (polymerase (DNA-directed), delta interacting protein 2)
- polh (polymerase (DNA directed), eta)
